Disease: Wolman disease
Species: Caenorhabditis elegans
Database: Alliance of Genome Resources disease annotations
Description: A lysosomal acid lipase deficiency characterized by infantile onset of rapidly progressive accumulation of cholesteryl esters and triglycerides throughout the body, resulting in hepatosplenomegaly, severe malnutrition, jaundice, vomiting, diarrhea, steatorrhea. Death usually occurs within the first year of life.
Identifier: DOID:14497
Synonyms: acid cholesteryl ester hydrolase deficiency, Wolman type; acid esterase deficiency; acid lipase deficiency; acute infantile lysosomal acid lipase deficiency; complete cholesterol ester hydrolase deficiency; complete lysosomal acid lipase deficiency
Parent terms: is a lysosomal acid lipase deficiency; is a Infant, Newborn, Diseases
Evidence codes: IEA electronic annotation

Associated genes (7):
- lipl-1 (Lipase lipl-1): implicated via orthology, IEA based on Lipa (Mmu)
- lipl-2 (Lipase): implicated via orthology, IEA based on Lipa (Mmu)
- lipl-3 (Lipase lipl-3): implicated via orthology, IEA based on LIPA (Hsa), Lipa (Mmu)
- lipl-4 (Lipase lipl-4): implicated via orthology, IEA based on Lipa (Mmu)
- lipl-5 (Lipase lipl-5): implicated via orthology, IEA based on Lipa (Mmu)
- lipl-6 (Partial AB-hydrolase lipase domain-containing protein): implicated via orthology, IEA based on Lipa (Mmu)
- lipl-7 (Lipase): implicated via orthology, IEA based on Lipa (Mmu)
